N,N-dimethyl-2,4,6-trinitrobenzamide
Homo sapiens, Probes & Drugs

Targets (4):
- FBXO3 (F-box protein 3): biochemical pActivity 5.55
- KMT2A (lysine methyltransferase 2A): biochemical pActivity 4.7
- HTT (huntingtin): biochemical pActivity 4.45
- RORC (RAR related orphan receptor C): biochemical pActivity 5.48
